# TRAPPIII protein complex

Organism: Bos taurus
Source: Gene Ontology annotations
Aspect: cellular component
Evidence codes: IBA biological aspect of ancestor

A complex that functions in anterograde transport at the Golgi and also regulates autophagy. In yeast it includes at least the following subunits: Bet3 (as homodimer), Bet5, Trs20, Trs23, Trs31, Trs33, Trs85. TRAPPIII may include further, as yet undescribed, proteins.

Genes annotated directly: part of, IBA (4):
TRAPPC1 TRAPPC13 TRAPPC5 TRAPPC8

Identifier: GO:1990072
Parent terms: is a TRAPP complex; part of Golgi apparatus
